Life stage: 264 min post first-cleavage Ce
Species: Caenorhabditis elegans
Database: WormBase development annotations
Description: The time period encompassing the 264th minute post first cleavage at 20 Centigrade with respect to Sulston's lineage tree.
Identifier: WBls:0000375
Parent terms: is a occurrent; is a C. elegans life stage occurring during gastrulation; part of gastrulating embryo Ce

Genes expressed at this stage: WBPaper00040986 (82):
- tbx-8 (T-box transcription factor tbx-8)
- nhr-171 (Nuclear receptor domain-containing protein)
- nhr-23 (Nuclear hormone receptor family member nhr-23)
- ceh-32 (Homeobox protein ceh-32)
- C25D7.10 (TPT domain-containing protein)
- alr-1 (Homeobox ARX homolog alr-1)
- mnm-2 (Zinc finger protein mnm-2)
- F21D5.9 (C2H2-type domain-containing protein)
- madf-10 (MADF domain-containing protein)
- hlh-16 (BHLH domain-containing protein)
- fkh-4 (Forkhead box protein fkh-4)
- nhr-69 (Nuclear hormone receptor family member nhr-69)
- hlh-3 (Helix-loop-helix protein 3)
- ama-1 (DNA-directed RNA polymerase II subunit RPB1)
- zip-8 (bZIP transcription factor 8)
- sma-9 (Transcription factor sma-9)
- T22C8.3 (C2H2-type domain-containing protein)
- nhr-25 (Nuclear hormone receptor family member nhr-25)
- gadr-1 (pseudo)
- nhr-68 (NR LBD domain-containing protein;Nuclear hormone receptor family member nhr-68)
- sdz-28 (BTB domain-containing protein)
- elt-1 (GATA-type domain-containing protein;Transcription factor elt-1)
- rad-54.L2 (Helicase ARIP4;Helicase ATP-binding domain-containing protein)
- attf-4 (AT hook-containing protein attf-4)
- eef-1A.1 (Elongation factor 1-alpha)
- pbrm-1 (Bromo domain-containing protein;HMG box domain-containing protein)
- pha-4 (Defective pharyngeal development protein 4)
- B0310.2 (C2H2-type domain-containing protein;Putative zinc finger protein B0310.2)
- C50F7.5 (Basic proline-rich protein)
- F16B12.6 (DUF7747 domain-containing protein)
- pgp-3 (Multidrug resistance protein pgp-3)
- ges-1 (Gut esterase 1)
- egl-27 (Egg-laying defective protein 27;GATA-type domain-containing protein)
- nfyb-1 (Nuclear transcription factor Y subunit nfyb-1)
- nhr-2 (Nuclear hormone receptor family member nhr-2)
- mep-1 (MOG interacting and ectopic P-granules protein 1)
- ceh-43 (Homeobox domain-containing protein;Homeobox protein ceh-43)
- cep-1 (Transcription factor cep-1)
- ceh-41 (Homeobox domain-containing protein)
- myrf-2 (Myelin regulatory factor homolog 2, N-terminal)
- eor-1 (C2H2-type domain-containing protein;Zinc finger protein)
- nhr-79 (Nuclear hormone receptor family member nhr-79;Nuclear receptor domain-containing protein)
- tbx-9 (T-box transcription factor tbx-9)
- lin-11 (Protein lin-11)
- sup-37 (C2H2-type domain-containing protein)
- hnd-1 (Hand transcription factor 1)
- R144.3 (C2H2-type domain-containing protein)
- lin-32 (Protein lin-32)
- glp-1 (glp-1/Notch intracellular domain)
- mir-57 (ncRNA)
- ceh-21 (Homeobox protein ceh-21)
- saeg-2 (Suppressor of activated egl-4 protein 2)
- dpy-31 (Zinc metalloproteinase dpy-31)
- elt-6 (Transcription factor elt-6)
- tps-2 (Alpha,alpha-trehalose-phosphate synthase;Trehalose-6-phosphate phosphatase C-terminal domain-containing protein)
- tlp-1 (Zinc finger protein tlp-1)
- die-1 (C2H2-type domain-containing protein)
- tbx-35 (T-box transcription factor tbx-35)
- lsy-27 (Zinc finger protein lsy-27)
- hlh-26 (Helix-loop-helix protein 26)
- vab-7 (Homeobox protein vab-7)
- mab-5 (Homeobox protein mab-5)
- ceh-6 (Homeobox protein ceh-6)
- rbm-26 (C3H1-type domain-containing protein;RRM domain-containing protein)
- lin-26 (Transcription factor lin-26)
- lin-39 (Homeobox protein lin-39)
- nhr-67 (Nuclear hormone receptor family member nhr-67)
- egl-5 (Homeobox protein egl-5)
- unc-130 (Forkhead box protein unc-130)
- nhr-49 (NR LBD domain-containing protein;Nuclear hormone receptor family member nhr-49)
- swsn-7 (ARID domain-containing protein;SWI/SNF chromatin remodeling complex subunit swsn-7)
- cdc-5L (Cell division cycle 5-like protein)
- pal-1 (Homeobox protein pal-1)
- moe-3 (CCCH-type zinc finger protein moe-3)
- ceh-16 (Homeobox protein engrailed-like ceh-16)
- tbx-11 (Putative T-box protein 11)
- dpl-1 (Transcription factor dpl-1)
- ceh-36 (Homeobox protein ceh-36)
- cnd-1 (Neurogenic differentiation factor 1)
- pros-1 (Homeobox protein prospero homolog 1)
- dsl-1 (Delta-like protein dsl-1)
- dhhc-10 (Palmitoyltransferase)
